Disease: chromosome 22q11.2 deletion syndrome, distal
Species: Drosophila melanogaster
Database: Alliance of Genome Resources disease annotations
Description: A chromosomal deletion syndrome that has material basis in deletion of the chromosome 22q11.2 region, distinct from DiGeorge syndrome and velocardiofacial syndrome.
Identifier: DOID:0060413
Synonyms: DiGeorge syndrome and Velocardiofacial syndrome; distal 22q11.2 microdeletion syndrome
Parent terms: is a 22q11 Deletion Syndrome
Evidence codes: IEA electronic annotation

Associated genes (13):
- org-1 (optomotor-blind-related-gene-1): implicated via orthology, IEA based on mls-1 (Cel)
- Hira (hira): implicated via orthology, IEA based on hira-1 (Cel)
- Cdc45 (Cell division cycle 45): implicated via orthology, IEA based on evl-18 (Cel)
- Trxr1 (Thioredoxin reductase 1): implicated via orthology, IEA based on trxr-2 (Cel)
- slgA (sluggish A): implicated via orthology, IEA based on prdh-1 (Cel)
- MED15 (Mediator complex subunit 15): implicated via orthology, IEA based on mdt-15 (Cel)
- mRpL40 (mitochondrial ribosomal protein L40): implicated via orthology, IEA based on mrpl-40 (Cel)
- Tango2 (Transport and Golgi organization 2): implicated via orthology, IEA based on hrg-9 (Cel)
- Pi4KIIIalpha (Phosphatidylinositol 4-kinase III alpha): implicated via orthology, IEA based on pifk-1A (Cel)
- sea (scheggia): implicated via orthology, IEA based on K11H3.3 (Cel)
- CG3808 (uncharacterized protein): implicated via orthology, IEA based on trm-2A (Cel)
- Trxr2 (Thioredoxin reductase 2): implicated via orthology, IEA based on trxr-2 (Cel)
- pasha (partner of drosha): implicated via orthology, IEA based on pash-1 (Cel)
